# attachment of meiotic spindle microtubules to meiosis II kinetochore

Organism: Candida parapsilosis CDC317
Source: Gene Ontology annotations
Aspect: biological process
Evidence codes: IEA electronic annotation

The cellular process in which spindle microtubules become physically associated with the proteins making up the kinetochore complex in meiosis II. During meiosis II sister kinetochores are situated facing opposite spindle poles and bipolar attachment of the sister chromosomes to the spindle occurs.

Genes annotated directly (1):
- PDS5 (Pds5p): acts upstream of or within, IEA

Identifier: GO:0051456
Parent terms: is a attachment of meiotic spindle microtubules to kinetochore; part of meiotic metaphase II chromosome alignment
